Organism: Mus musculus
Source: Alliance of Genome Resources disease annotations
Evidence codes: IEA electronic annotation; TAS traceable author statement

Associated genes (3):
- Prps1l1 (phosphoribosyl pyrophosphate synthetase 1-like 1): implicated via orthology, IEA based on prps1a (Dre)
- Prps1 (phosphoribosyl pyrophosphate synthetase 1): implicated via orthology, IEA based on PRPS1 (Hsa), prps1a (Dre), prps1b (Dre) | implicated, TAS (Prps1<tm1.1Xzl>) PMID:40494824
- Prps1l3 (phosphoribosyl pyrophosphate synthetase 1-like 3): implicated via orthology, IEA based on PRPS1 (Hsa), prps1a (Dre), prps1b (Dre)

Disease: X-linked deafness 1
An X-linked nonsyndromic deafness characterized by congenital profound sensorineural hearing loss in males and mild to moderate high-frequency hearing loss in heterozygous females that has material basis in mutation in the PRPS1 gene on chromosome Xq22.3.
Identifier: DOID:0111739
Synonyms: DFN2; DFNX1; hearing loss, X-linked 1; X-linked deafness 2, sensorineural congenital
Parent terms: is a X-linked nonsyndromic deafness
